# response to glucose

Organism: Drosophila melanogaster
Source: Gene Ontology annotations
Aspect: biological process
Evidence codes: IEP expression pattern; IMP mutant phenotype

Any process that results in a change in state or activity of a cell or an organism (in terms of movement, secretion, enzyme production, gene expression, etc.) as a result of a glucose stimulus.

Genes annotated directly (3):
- Actbeta (Activin-beta): involved in, IEP PMID:28178568
- bigmax (bigmax): involved in, IMP PMID:28132818
- boss (bride of sevenless): involved in, IMP PMID:18832180

Further genes annotated to more specific terms (7):
- Pepck1 (Phosphoenolpyruvate carboxykinase 1)
- daw (dawdle)
- meep (meep)
- Smox (Smad on X)
- Ilp2 (Insulin-like peptide 2)
- Pepck2 (Phosphoenolpyruvate carboxykinase 2)
- put (punt)

Identifier: GO:0009749
Synonyms: response to glucose stimulus
Parent terms: is a response to hexose
Child terms with annotated genes: cellular response to glucose stimulus (7)
